Organism: Rattus norvegicus
Source: miEAA, GO Annotations indirect mature

microRNAs (4):
rno-miR-21-5p rno-miR-29a-3p rno-miR-1-3p rno-miR-181a-5p

microRNA set: cellular response to hepatocyte growth factor stimulus (GO:0035729)
